# Abnormal Mammary Gland Alveolus Morphology MP:0009506

Organism: Mus musculus
Source: Enrichr library MGI Mammalian Phenotype Level 4 2024
Set type: genes associated with a phenotype
Resource: http://www.informatics.jax.org/

Genes (19):
Erbb3, Afap1, Pgr, Dgat1, Skil, Bhlha15, Igfbp7, Neat1, Gja1, Lif, Oas2, Ptprf, Foxb1, Gpat4, Mrtfa, Lbh, Mir31, Chuk, Csf1
